embryonic lethality during organogenesis, incomplete penetrance
Mus musculus, Mouse Genome Informatics, Mammalian Phenotype annotations of single-gene genotypes

the appearance of lower than Mendelian ratios of organisms of a given genotype due to death of some, but not all of the organisms between embryo turning and the completion of organogenesis (Mus: E9-9.5 to less than E14)

Identifier: MP:0011108
Synonyms: partial embryonic lethality during organogenesis
Parent terms: is a embryonic lethality during organogenesis; is a embryonic lethality, incomplete penetrance

Genes whose perturbation gives this phenotype (264):
- Mecom: Mecom<Jbo>/Mecom<Jbo> PMID:17029558
- F2: F2<tm1Sjd>/F2<tm1Sjd> PMID:9636195
- Dbh: Dbh<tm1Rpa>/Dbh<tm1Rpa> PMID:7715704; Dbh<tm2(Th)Rpa>/Dbh<tm2(Th)Rpa> PMID:8548806
- Syna: Syna<tm1.1Ics>/Syna<tm1.1Ics> PMID:22032925
- Rpl5: Rpl5<Skax23-Jus>/Rpl5<+> PMID:34464976
- Nelfb: Nelfb<tm1.2Roli>/Nelfb<tm1.2Roli> PMID:19340312
- Braf: Braf<tm1(ARAF)Urr>/Braf<tm1(ARAF)Urr> PMID:16980614
- Pik3cb: Pik3cb<tm1.1Ehi>/Pik3cb<tm1.1Ehi> PMID:18780892
- Foxi3: Foxi3<tm1.2Akg>/Foxi3<tm1.2Akg> PMID:24650709
- Pitx1: Pitx1<tm1Rsd>/Pitx1<tm1Rsd> PMID:10049363
- Letm1: Letm1<Gt(DD0926)Wtsi>/Letm1<+> PMID:23716663; Letm1<Gt(CC0204)Wtsi>/Letm1<+> PMID:23716663
- T (brachyury, T-box transcription factor T): T<c>/T<c> PMID:5906493
- Hif1a: Hif1a<tm1Pec>/Hif1a<tm1Pec> PMID:14659802
- Chd7: Chd7<Gt(XK403)Byg>/Chd7<+> PMID:19855134; Chd7<tm2a(EUCOMM)Wtsi>/Chd7<tm2a(EUCOMM)Wtsi> PMID:36232804
- Rab23: Rab23<opb2>/Rab23<opb2> PMID:9636176
- Crebbp: Crebbp<tm1Reck>/Crebbp<+> PMID:14517255
- Gfus: Gfus<tm1Jbl>/Gfus<tm1Jbl> PMID:12186857
- Acvr2a: Acvr2a<tm1Hsch>/Acvr2a<tm1Hsch> PMID:10452853
- Trim71: Trim71<Gt(XA144)Byg>/Trim71<Gt(XA144)Byg> PMID:19098426
- Carnmt1: Carnmt1<em1Yshk>/Carnmt1<em1Yshk> PMID:37612136; Carnmt1<em2Yshk>/Carnmt1<em2Yshk> PMID:37612136
- Pitx2: Pitx2<tm1Rsd>/Pitx2<tm1Rsd> PMID:10499586
- Sulf2 (sulfatase 2): Sulf2<Gt(XST155)Byg>/Sulf2<Gt(XST155)Byg> PMID:17116694
- Ywhaq: Ywhaq<Gt(RRR746)Byg>/Ywhaq<Gt(RRR746)Byg> PMID:17145769
- Map2k1 (mitogen-activated protein kinase kinase 1): Map2k1<Gt(ROSABetageo)J2Chrn>/Map2k1<Gt(ROSABetageo)J2Chrn> PMID:10209122
- Impa1: Impa1<tm1Lex>/Impa1<tm1Lex> PMID:17460611
- Ptk2: Ptk2<tm1Heen>/Ptk2<tm1Heen> PMID:19776009
- Axin2: Axin2<canp>/Axin2<canp> PMID:21555575
- Hmgn1: Hmgn1<tm1Mbus>/Hmgn1<tm1Mbus> PMID:12660172
- Gli3: Gli3<Xt-J>/Gli3<Xt-J> PMID:9268579; Gli3<Xt>/Gli3<Xt> PMID:6049666
- Ift57: Ift57<tm1Dwni>/Ift57<tm1Dwni> PMID:17027958; Ift57<tm2Dwni>/Ift57<tm2Dwni> PMID:17027958
- Tgfb1: Tgfb1<tm1N>/Tgfb1<tm1N> PMID:7600998; Tgfb1<tm1N>/Tgfb1<+> PMID:7600998
- Itgb8: Itgb8<tm1Lfr>/Itgb8<tm1Lfr> PMID:12050137
- Grk2: Grk2<tm1Mca>/Grk2<tm1Mca> PMID:8917529
- Ercc1: Ercc1<tm1Jhjh>/Ercc1<tm1Jhjh> PMID:9197240; Ercc1<tm2Jhjh>/Ercc1<tm2Jhjh> PMID:9197240
- Pcbp2 (poly(rC) binding protein 2): Pcbp2<tm1.2Salr>/Pcbp2<tm1.2Salr> PMID:26527618
- Sel1l: Sel1l<Gt(CA0017)Wtsi>/Sel1l<Gt(CA0017)Wtsi> PMID:20170518
- Kit: Kit<W-42J>/Kit<W-42J> PMID:8951075
- Tsc2: Tsc2<tm1Tno>/Tsc2<tm1Tno> PMID:10096549; Tsc2<tm1.2Mjg>/Tsc2<tm1.2Mjg> PMID:17245776; Tsc2<tm1Mjg>/Tsc2<tm1Mjg> PMID:17245776
- Safb (scaffold attachment factor B): Safb<tm1So>/Safb<tm1So> PMID:15798188
- Smchd1: Smchd1<MommeD1>/Smchd1<MommeD1> PMID:15890782; Smchd1<Gt(AD0165)Wtsi>/Smchd1<Gt(AD0165)Wtsi> PMID:18425126
- Tmem14c (transmembrane protein 14C): Tmem14c<Gt(E295C12)Wrst>/Tmem14c<Gt(E295C12)Wrst> PMID:25157825
- Sos1 (SOS Ras/Rac guanine nucleotide exchange factor 1): Sos1<tm1.2Rak>/Sos1<tm1.2Rak> PMID:21041952
- Vegfa: Vegfa<tm4Pec>/Vegfa<tm4Pec> PMID:11827992
- Csnk2a1: Csnk2a1<tm1Dcs>/Csnk2a1<tm1Dcs> PMID:17954558
- Pogz: Pogz<tm1.2Jrk>/Pogz<tm1.2Jrk> PMID:29898395
- Virma: Virma<tm1a(KOMP)Wtsi>/Virma<tm1a(KOMP)Wtsi> PMID:29539633
- Nes: Nes<tm1Dopa>/Nes<tm1Dopa> PMID:20963821
- Wnt11: Wnt11<tm1Amc>/Wnt11<tm1Amc> PMID:12783789
- Mfn1: Mfn1<tm1Dcc>/Mfn1<tm1Dcc> PMID:12527753
- Arpp19: Arpp19<tm1d(KOMP)Mbp>/Arpp19<tm1d(KOMP)Mbp> PMID:30626720
- Kdm8: Kdm8<tm1Tasu>/Kdm8<tm1Tasu> PMID:22241836
- Meis1: Meis1<tm1Mtor>/Meis1<tm1Mtor> PMID:15882575
- Phactr4: Phactr4<humdy>/Phactr4<humdy> PMID:17609112
- Pdpn: Pdpn<tm1Acgg>/Pdpn<tm1Acgg> PMID:18265012
- Xrcc2: Xrcc2<tm1Jtk>/Xrcc2<tm1Jtk> PMID:11118202
- Apob: Apob<tm3Sgy>/Apob<tm3Sgy> PMID:7878058
- Inpp5e: Inpp5e<tm1.2Ssch>/Inpp5e<tm1.2Ssch> PMID:19668215
- Lztfl1: Lztfl1<tm1Zpl>/Lztfl1<tm1Zpl> PMID:30423168
- Fn1: Fn1<tm4Hyn>/Fn1<tm4Hyn> PMID:17706958
- Rlim: Rlim<tm1.1Inba>/Rlim<tm1.2Inba> PMID:20962847
- Ncf4: Ncf4<tm1Pth>/Ncf4<tm1Pth> PMID:16990793
- Slc39a4: Slc39a4<tm1Gka>/Slc39a4<+> PMID:17483098
- L3mbtl2: L3mbtl2<tm2a(EUCOMM)Wtsi>/L3mbtl2<tm2a(EUCOMM)Wtsi> PMID:29539633
- Foxp4: Foxp4<tm1Eem>/Foxp4<tm1Eem> PMID:15361625; Foxp4<Gt(RRF116)Byg>/Foxp4<Gt(RRF116)Byg> PMID:22542185
- Cep41: Cep41<Gt(AW0157)Wtsi>/Cep41<Gt(AW0157)Wtsi> PMID:22246503
- Arid3a: Arid3a<tm1Pwt>/Arid3a<tm1Pwt> PMID:20680960
- Amn: Amn<amn>/Amn<amn> PMID:11279523; Amn<tm1Ehl>/Amn<tm1Ehl> PMID:11279523
- Fbxw8: Fbxw8<tm1Kei>/Fbxw8<tm1Kei> PMID:16880526
- Rbms1: Rbms1<tm1Hiro>/Rbms1<tm1Hiro> PMID:11737267
- Parva: Parva<tm1Ref>/Parva<tm1Ref> PMID:19798050
- Zfpm1: Zfpm1<tm1.1Esv>/Zfpm1<tm1.1Esv> PMID:20010697
- Vcan: Vcan<tm2Hwat>/Vcan<tm2Hwat> PMID:22692047
- Ift88: Ift88<cbbs>/Ift88<cbbs> PMID:19036983
- Bmp4: Bmp4<tm3Blh>/Bmp4<tm3Blh> PMID:12717732
- E2f3: E2f3<tm1Lees>/E2f3<tm1Lees> PMID:11909960
- Ttn: Ttn<tm1.1Isrd>/Ttn<+> PMID:20855473; Ttn<tm1.1Isrd>/Ttn<tm1.1Isrd> PMID:20855473
- Sptan1: Sptan1<Gt(RRQ171)Byg>/Sptan1<Gt(RRQ171)Byg> PMID:22159418
- Kdm6a: Kdm6a<tm1b(EUCOMM)Jae>/Kdm6a<tm1b(EUCOMM)Jae> PMID:22826230; Kdm6a<tm1b(EUCOMM)Jae>/Y PMID:22826230
- Gt(ROSA)26Sor: Gt(ROSA)26Sor<tm3(tetO-EGFP,-RNAi:T)Bgh>/Gt(ROSA)26Sor PMID:22995555
- Brd1: Brd1<tm1Hko>/Brd1<tm1Hko> PMID:21753189
- Hhex (hematopoietically expressed homeobox): Hhex<tm1Rbe>/Hhex<tm1Rbe> PMID:10804184
- Flrt2: Flrt2<tm1Rob>/Flrt2<tm1Rob> PMID:21350012
- Grhl2: Grhl2<m1Nisw>/Grhl2<m1Nisw> PMID:21377456
- F3: F3<tm1Gjb>/F3<tm1Gjb> PMID:8781413
- Bbs4: Bbs4<Gt1Nk>/Bbs4<Gt1Nk> PMID:15322545
- Arpc5: Arpc5<em1.1Mway>/Arpc5<em1.1Mway> PMID:37382373
- Krt8: Krt8<tm1Rgo>/Krt8<tm1Rgo> PMID:12771125; Krt8<tm1Rgo>/Krt8<tm1Rgo> PMID:7528156
- Hmgcl: Hmgcl<tm1Gam>/Hmgcl<tm1Gam> PMID:9817922
- Shh: Shh<Dsh>/Shh<Dsh> PMID:8270769
- Fgfr1: Fgfr1<tm1Jrt>/Fgfr1<tm1Jrt> PMID:8001822; Fgfr1<tm3Jrt>/Fgfr1<tm3Jrt> PMID:9694798; Fgfr1<tm3.1Jrt>/Fgfr1<tm3.1Jrt> PMID:9694798; 2 more
- Pdgfa: Pdgfa<tm1Cbet>/Pdgfa<tm1Cbet> PMID:8681381
- Vdac1: Vdac1<tm1Wjc>/Vdac1<tm1Wjc> PMID:11907043
- Osr1: Osr1<tm1Jian>/Osr1<tm1Jian> PMID:16223478
- Elavl1 (ELAV like RNA binding protein 1): Elavl1<tm1.2Dkon>/Elavl1<tm1.2Dkon> PMID:19307312
- Srebf1 (sterol regulatory element binding transcription factor 1): Srebf1<tm1Jdh>/Srebf1<tm1Jdh> PMID:9329978
- Atxn2l: Atxn2l<em1Aub>/Atxn2l<em1Aub> PMID:32698485
- Casp8: Casp8<tm1Yuan>/Casp8<tm1Yuan> PMID:9729047
- Ciapin1: Ciapin1<tm1Yzka>/Ciapin1<tm1Yzka> PMID:14970183
- Elp2: Elp2<em1Bjw>/Elp2<em2Bjw> PMID:33976153
- Xpa: Xpa<tm1Hvs>/Xpa<tm1Hvs> PMID:7675086
- Mapk14: Mapk14<tm1Mka>/Mapk14<tm1Mka> PMID:10943842
- Itga4: Itga4<tm1Hyn>/Itga4<tm1Hyn> PMID:7539359
- Pole4: Pole4<tm1(KOMP)Vlcg>/Pole4<tm1(KOMP)Vlcg> PMID:29754823
- F5: F5<tm1Dgi>/F5<tm1Dgi> PMID:8900278
- Secisbp2: Secisbp2<tm1a(EUCOMM)Wtsi>/Secisbp2<tm1a(EUCOMM)Wtsi> PMID:24274065
- F10: F10<tm1Edr>/F10<tm1Edr> PMID:10739370; F10<tm1Ccmt>/F10<tm1Ccmt> PMID:18036190
- Piezo1 (piezo-type mechanosensitive ion channel component 1): Piezo1<Gt(RST343)Byg>/Piezo1<Gt(RST343)Byg> PMID:24958852; Piezo1<tm1a(KOMP)Wtsi>/Piezo1<tm1a(KOMP)Wtsi> PMID:25119035
- Ece1 (endothelin converting enzyme 1): Ece1<tm1Reh>/Ece1<tm1Reh> PMID:9449665
- Rif1: Rif1<Gt(A045A01)Wrst>/Rif1<Gt(A045A01)Wrst> PMID:19948482
- Supv3l1: Supv3l1<tm1Jkl>/Supv3l1<+> PMID:17961633
- Mfn2: Mfn2<tm1Dcc>/Mfn2<tm1Dcc> PMID:12527753
- Lamc1 (laminin, gamma 1): Lamc1<tm1Umr>/Lamc1<tm1Umr> PMID:12015298
- Brca2: Brca2<tm1Cam>/Brca2<tm1Cam> PMID:9537225
- Foxq1 (forkhead box Q1): Foxq1<tm1Wen>/Foxq1<tm1Wen> PMID:18544931
- Rigi: Rigi<tm1Aki>/Rigi<tm1Aki> PMID:16039576
- Gcm2: Gcm2<tm1Hoso>/Gcm2<tm1Hoso> PMID:21765423
- F2r: F2r<tm1Pago>/F2r<tm1Pago> PMID:8972001; F2r<tm1Ajc>/F2r<tm1Ajc> PMID:8632823; F2r<tm1Ajc>/F2r<tm1Ajc> PMID:11533492
- Tmsb4x: Tmsb4x<tm1Prri>/Tmsb4x<tm1Prri> PMID:22723298; Tmsb4x<tm1Prri>/Y PMID:22723298
- Tra2b: Tra2b<tm1.2Bwir>/Tra2b<tm1.2Bwir> PMID:20190275
- Ssbp3: Ssbp3<Tg(SOD1)1Hssk>/Ssbp3<Tg(SOD1)1Hssk> PMID:15857913
- Tbx3: Tbx3<tm1Pa>/Tbx3<tm1Pa> PMID:12668638; Tbx3<tm1.1Moon>/Tbx3<tm2Moon> PMID:22203979
- Hspg2: Hspg2<tm1Nid>/Hspg2<tm1Nid> PMID:10545953; Hspg2<tm1Ref>/Hspg2<tm1Ref> PMID:10579729
- Erf: Erf<tm1Gmav>/Erf<tm1Gmav> PMID:17502352
- Trpm6: Trpm6<tm1.1Rws>/Trpm6<tm1.1Rws> PMID:19692351
- Flvcr1 (feline leukemia virus subgroup C cellular receptor 1): Flvcr1<tm1.1Jlab>/Flvcr1<tm1.1Jlab> PMID:18258918
- Pkd2: Pkd2<tm1Sia>/Pkd2<tm1Sia> PMID:23357539
- Tnrc6a: Tnrc6a<Gt(XE786)Byg>/Tnrc6a<Gt(XE786)Byg> PMID:22187428
- Pkd1 (polycystin 1, transient receptor potential channel interacting): Pkd1<tm1Som>/Pkd1<tm1Som> PMID:12140187
- Dnm1l: Dnm1l<tm1.2Miha>/Dnm1l<tm1.2Miha> PMID:19578372
- Ncoa6: Ncoa6<tm1Jxu>/Ncoa6<tm1Jxu> PMID:12368298
- Jarid2: Jarid2<jumonji>/Jarid2<jumonji> PMID:7758946
- Sall1: Sall1<tm1Mrau>/Sall1<tm1Mrau> PMID:12915476
- Prickle1: Prickle1<tm1.2Asw>/Prickle1<tm1.2Asw> PMID:25190059
- Fbn1: Fbn1<tm1Lper>/Fbn1<tm1Lper> PMID:21152435
- Kat2a: Kat2a<tm2Roth>/Kat2a<tm2Roth> PMID:17325035
- Maf: Maf<tm1Mym>/Maf<tm1Mym> PMID:10383433
- Dyrk1a: Dyrk1a<tm1Mla>/Dyrk1a<tm1Mla> PMID:12192061
- Xpo7: Xpo7<tm1d(KOMP)Wtsi>/Xpo7<tm1d(KOMP)Wtsi> PMID:35973480
- Rfx3: Rfx3<tm1.1Wrth>/Rfx3<tm1.1Wrth> PMID:15121860; Rfx3<tm2.1Wrth>/Rfx3<tm2.1Wrth> PMID:15121860
- Mdm4: Mdm4<Gt(VICTR20)7Lex>/Mdm4<Gt(VICTR20)7Lex> PMID:20962274
- Stk35: Stk35<tm1Kll>/Stk35<tm1Kll> PMID:29970477
- Hes1: Hes1<tm1Fgu>/Hes1<tm1Fgu> PMID:8543157
- Egfr: Egfr<tm1Rdk>/Egfr<tm1Rdk> PMID:7630400; Egfr<Wa5>/Egfr<Wa5> PMID:15366372; Egfr<tm1Wag>/Egfr<tm1Wag> PMID:7618085
- Grip1: Grip1<tm1Rha>/Grip1<tm1Rha> PMID:14730302
- Dicer1: Dicer1<Gt(RRF266)Byg>/Dicer1<Gt(RRF266)Byg> PMID:16575173
- Itgb1: Itgb1<tm2Son>/Itgb1<tm2Son> PMID:12620989
- Vhl: Vhl<tm1.1Wkr>/Vhl<tm1.1Wkr> PMID:19252526
- Pcna (proliferating cell nuclear antigen): Pcna<tm1Jcbs>/Pcna<tm1Jcbs> PMID:17664295
- Ccn1 (cellular communication network factor 1): Ccn1<tm1Lfl>/Ccn1<tm1Lfl> PMID:12446788
- Lhx1: Lhx1<tm1Bhr>/Lhx1<tm1Bhr> PMID:7700351
- C1galt1c1: C1galt1c1<tm1.2Rdcu>/C1galt1c1<+> PMID:20439703
- Phox2b: Phox2b<tm1Jbr>/Phox2b<tm1Jbr> PMID:10736201
- Huwe1: Huwe1<Gt(DC0732)Wtsi>/Y
- Angptl6: Angptl6<tm1Yo>/Angptl6<tm1Yo> PMID:15778720
- Trp53: Trp53<tm2.1Snj>/Trp53<tm2.1Snj> PMID:21127973
- Ldha: Ldha<a-m3Neu>/Ldha<a-m3Neu> PMID:1644279
- Hsd17b2: Hsd17b2<tm1Mpo>/Hsd17b2<tm1Mpo> PMID:18048640
- Tbp: Tbp<tm1.1Ees>/Tbp<tm1.1Ees> PMID:12150996; Tbp<tm1.1Ees>/Tbp<+> PMID:12150996
- Lefty1: Lefty1<tm1Hmd>/Lefty1<tm1Hmd> PMID:9708731
- Flnb: Flnb<Gt(BGB085)Byg>/Flnb<Gt(BGB085)Byg> PMID:17360453
- Lbx1: Lbx1<tm1Thbr>/Lbx1<tm1Thbr> PMID:12522123
- Cited2: Cited2<tm1Bha>/Cited2<tm1Bha> PMID:11694877
- Smn1: Smn1<tm2Cdid>/Smn1<tm2Cdid> PMID:21249120
- Gata1: Gata1<Plt13>/Y PMID:16966598; Gata1<tm4Sho>/Y PMID:12077323; Gata1<tm5(GATA3)Sho>/Gata1<+> PMID:9576834
- Elf3: Elf3<tm1Pjh>/Elf3<tm1Pjh> PMID:11984530
- Erbb3 (erb-b2 receptor tyrosine kinase 3): Erbb3<tm1Cbm>/Erbb3<tm1Cbm> PMID:9338783; Erbb3<tm2Cbm>/Erbb3<tm2Cbm> PMID:9338783; Erbb3<m3329Ddg>/Erbb3<m3329Ddg>
- Nr2c2: Nr2c2<tm1Amj>/Nr2c2<tm1Amj> PMID:20864514
- Hand1: Hand1<tm2.1(Hand1)Abfi>/Hand1<tm2.1(Hand1)Abfi> PMID:20737509; Hand1<tm1Jcc>/Hand1<tm2.1Jcc> PMID:23911935
- Vps26a: Vps26a<Tg(HB58)Cos>/Vps26a<Tg(HB58)Cos> PMID:1879343
- Gne: Gne<tm1Rhk>/Gne<tm1Rhk> PMID:11929971
- Bmp8b: Bmp8b<tm1Blh>/Bmp8b<tm1Blh> PMID:10894154
- Mirc5: Mirc5<tm1Jae>/Mirc5<tm1Jae> PMID:21844366
- Heg1: Heg1<tm1Mlkn>/Heg1<tm1Mlkn> PMID:19151727
- Peg3: Peg3<tm1.1Jkim>/Peg3<+> PMID:22394678
- Mttp: Mttp<tm1Sgy>/Mttp<tm1Sgy> PMID:9671739
- Prdm6: Prdm6<tm1.2Jrld>/Prdm6<tm1.2Jrld> PMID:24278461
- Shox2: Shox2<tm1Ypc>/Shox2<tm1Ypc> PMID:16141225; Shox2<tm3.1(cre)Ypc>/Shox2<tm4.1Ypc> PMID:23620086; Shox2<tm4.1Ypc>/Shox2<tm4.1Ypc> PMID:23620086
- Sox7: Sox7<tm1.1Dsco>/Sox7<tm1.1Dsco> PMID:22723016
- Dnmt3b: Dnmt3b<tm1Enl>/Dnmt3b<tm1Enl> PMID:16501171
- Nek7 (NIMA (never in mitosis gene a)-related expressed kinase 7): Nek7<tm1Mot>/Nek7<tm1Mot> PMID:20473324
- Itpk1: Itpk1<Gt(DTM066)Byg>/Itpk1<Gt(DTM066)Byg> PMID:19482943
- Pdcd2l: Pdcd2l<em1Marp>/Pdcd2l<em1Marp> PMID:33055224
- Ftl1: Ftl1<tm1.1Ruvi>/Ftl1<tm1.1Ruvi> PMID:25629408
- Mks1: Mks1<krc>/Mks1<krc> PMID:19776033
- Bcl2l11: Bcl2l11<tm1.1Ast>/Bcl2l11<tm1.1Ast> PMID:10576740
- Glrx3: Glrx3<Gt(RRF094)Byg>/Glrx3<Gt(RRF094)Byg> PMID:18929570
- Aff4 (AF4/FMR2 family, member 4): Aff4<tm1Nosa>/Aff4<tm1Nosa> PMID:16024815
- Ep300 (E1A binding protein p300): Ep300<tm1Reck>/Ep300<+> PMID:14517255; Ep300<tm1Dli>/Ep300<+> PMID:9590171; Ep300<tm1Dli>/Ep300<tm1Dli> PMID:9590171
- Tgif1: Tgif1<tm1Ychn>/Tgif1<+> PMID:17082251
- Pdgfra (platelet derived growth factor receptor, alpha polypeptide): Pdgfra<tm2Sor>/Pdgfra<tm2Sor> PMID:17568391; Pdgfra<tm2Sor>/Pdgfra<tm2Sor> PMID:20071345
- Lcmt1: Lcmt1<Gt(CSC099)Byg>/Lcmt1<Gt(CSC099)Byg> PMID:23840384
- l4Jus30: l4Jus30/l4Jus30 PMID:19267930
- Plod3: Plod3<tm2Rmyl>/Plod3<tm2Rmyl> PMID:16467571
- Hopx: Hopx<tm1Eno>/Hopx<tm1Eno> PMID:12297046; Hopx<tm1.1Joe>/Hopx<tm1.1Joe> PMID:12297045; Hopx<tm1.1Joe>/Hopx<tm1.1Joe> PMID:12975471
- Amot: Amot<tm1Bhr>/Amot<tm1Bhr> PMID:17699752; Amot<tm1Bhr>/Y PMID:17699752
- Ptprj: Ptprj<tm1Taka>/Ptprj<+> PMID:12588999
- Gab1 (growth factor receptor bound protein 2-associated protein 1): Gab1<tm5Wbm>/Gab1<tm5Wbm> PMID:17881575
- Sirt1: Sirt1<tm1.1Cxd>/Sirt1<tm1.1Cxd> PMID:18835033
- Dph1: Dph1<tm1Bhr>/Dph1<tm1Bhr> PMID:14744934; Dph1<tm1Bhr>/Dph1<tm2Bhr> PMID:14744934; Dph1<tm2Bhr>/Dph1<tm2Bhr> PMID:14744934
- Commd1: Commd1<tm1Bvds>/Commd1<tm1Bvds> PMID:17371845
- G6pdx: G6pdx<tm1Luz>/Y PMID:12169625
- Wt1: Wt1<tm1Mlh>/Wt1<tm1Mlh> PMID:18040647
- Intu: Intu<tm1.2Aliu>/Intu<tm1.2Aliu> PMID:20067783
- Ambra1: Ambra1<Gt(pGT1.8geo)1Fcec>/Ambra1<Gt(pGT1.8geo)1Fcec> PMID:17589504
- Gjb3: Gjb3<tm1Kwi>/Gjb3<tm1Kwi> PMID:11237463
- Hoxa13: Hoxa13<tm1.1Mrc>/Hoxa13<tm1.1Mrc> PMID:11684655
- Rad9b: Rad9b<tm1Lieb>/Rad9b<+> PMID:20842695
- Prkci: Prkci<tm2.1(Prkcz)Ltg>/Prkci<tm2.1(Prkcz)Ltg> PMID:23690951
- Patz1: Patz1<tm1Pchi>/Patz1<tm1Pchi> PMID:22886576
- Dync2i2: Dync2i2<tm1Blnw>/Dync2i2<tm1Blnw> PMID:28379358
- Stag1: Stag1<Gt(P099A04)Wrst>/Stag1<Gt(P099A04)Wrst> PMID:22415365
- Htr2b: Htr2b<tm1Lum>/Htr2b<tm1Lum> PMID:10944220
- Naca: Naca<tm1Dsr>/Naca<tm1Dsr> PMID:21071677
- Zfp36l1: Zfp36l1<tm1Pjb>/Zfp36l1<tm1Pjb> PMID:15226444
- Wt: Wt/Wt PMID:5814491
- Th: Th<tm1Rpa>/Th<tm1Rpa> PMID:7715703; Th<tm2Rpa>/Th<tm2Rpa> PMID:7715703; Th<tm1Srt>/Th<tm1Srt> PMID:10212311
- Jup: Jup<tm1Kem>/Jup<tm1Kem> PMID:8954745; Jup<tm1Ruiz>/Jup<tm1Ruiz> PMID:22036570
- Aip: Aip<tm1Bra>/Aip<tm1Bra> PMID:17916558
- Jun: Jun<tm1Wag>/Jun<tm1Wag> PMID:8371760; Jun<tm6.1(Jund)Wag>/Jun<tm6.1(Jund)Wag> PMID:20300111
- Flrt3: Flrt3<tm1Rob>/Flrt3<tm1Rob> PMID:18448090; Flrt3<tm2Kln>/Flrt3<tm2Kln> PMID:19056886
- Tie1: Tie1<tm1Sato>/Tie1<tm1Sato> PMID:7596437
- Baiap2: Baiap2<Gt(XG757)Byg>/Baiap2<Gt(XG757)Byg> PMID:28067313
- Hdac2: Hdac2<Gt(W035F03)Joe>/Hdac2<Gt(W035F03)Joe> PMID:17909008
- Flt1: Flt1<tm2Msh>/Flt1<tm2Msh> PMID:15601855
- Itgav: Itgav<tm1Hyn>/Itgav<tm1Hyn> PMID:9827803; Itgav<tm1Hyn>/Itgav<tm1Hyn> PMID:12370313
- Nodal: Nodal<tm1Hmd>/Nodal<tm1Hmd> PMID:12654299
- Dsg2: Dsg2<em1Spin>/Dsg2<em1Spin> PMID:36268721
- Ppard: Ppard<tm1Dgen>/Ppard<tm1Dgen>; Ppard<tm1Dsvg>/Ppard<tm1Dsvg> PMID:16581799; Ppard<tm1.1Rev>/Ppard<tm1.1Rev> PMID:11756685
- Raf1: Raf1<tm1Zim>/Raf1<tm1Zim> PMID:9767153
- Smg1: Smg1<tm1b(EUCOMM)Hmgu>/Smg1<tm1b(EUCOMM)Hmgu> PMID:29539633
- Bap1: Bap1<tm1a(EUCOMM)Hmgu>/Bap1<tm1a(EUCOMM)Hmgu> PMID:29539633
- Tbx2: Tbx2<tm1Pa>/Tbx2<tm1Pa> PMID:15459098
- Ptch1: Ptch1<tm1Zim>/Ptch1<tm1Zim> PMID:9585239
- Brpf1: Brpf1<tm1d(EUCOMM)Wtsi>/Brpf1<tm1d(EUCOMM)Wtsi> PMID:24646517
- Pten: Pten<tm1Mak>/Pten<+> PMID:15492213
- Mb: Mb<tm1Wlm>/Mb<tm1Wlm> PMID:11304494; Mb<tm1Wlm>/Mb<+> PMID:11304494
- Cdh5: Cdh5<tm3(Cdh5/Ctnna1)Dvst>/Cdh5<tm3(Cdh5/Ctnna1)Dvst> PMID:24567373
- Foxc2 (forkhead box C2): Foxc2<tm1Miu>/Foxc2<tm1Miu> PMID:9409679; Foxc2<tm1Blh>/Foxc2<tm1Blh> PMID:9106663
- Pax3: Pax3<Sp-1Wli>/Pax3<Sp-1Wli> PMID:20095975
- Dll4: Dll4<tm1Nwg>/Dll4<+> PMID:15520367
- Epas1: Epas1<tm1Pec>/Epas1<tm1Pec> PMID:12053176; Epas1<tm1Rus>/Epas1<tm1Rus> PMID:9808618; Epas1<tm1Fong>/Epas1<tm1Fong> PMID:10880563
- Prkd1 (protein kinase D1): Prkd1<tm1.1Daca>/Prkd1<tm1.1Daca> PMID:20819079
- Pon3: Pon3<tm1Tigm>/Pon3<tm1Tigm> PMID:21952037
- Insm1: Insm1<tm1.1Jga>/Insm1<tm1.1Jga> PMID:21284846
- Mdfi: Mdfi<tm1Krt>/Mdfi<tm1Krt> PMID:9799236
- Socs3: Socs3<tm1Jni>/Socs3<tm1Jni> PMID:10490101
- Scrib: Scrib<tm1.2Geno>/Scrib<tm1.2Geno> PMID:22586490
- l4Jus25: l4Jus25/l4Jus25 PMID:19267930
- Ihh: Ihh<tm1Amc>/Ihh<tm1Amc> PMID:10465785
- Wnt3a: Wnt3a<tm1Amc>/Wnt3a<tm1Amc> PMID:11335109
- Pou2f1: Pou2f1<tm1Shrp>/Pou2f1<tm1Shrp> PMID:14729950
- Capns1: Capns1<tm2.1Pag>/Capns1<tm2.1Pag> PMID:16783822
- Gck: Gck<tm1Efr>/Gck<tm1Efr> PMID:7665557
- Etv6 (ets variant 6): Etv6<tm2.1Sho>/Etv6<tm2.1Sho> PMID:15371326
- Atg13: Atg13<Gt(DD0507)Wtsi>/Atg13<Gt(DD0507)Wtsi> PMID:26644405
- Bbs1: Bbs1<Gt1Nk>/Bbs1<Gt1Nk> PMID:15322545
- Ift38: Cluap1<tm1.2Hmd>/Cluap1<tm1.2Hmd> PMID:23742838
- Tfpi: Tfpi<tm1Gjb>/Tfpi<tm1Gjb> PMID:9819035
- Sall4: Sall4<Gt(XE027)Byg>/Sall4<+> PMID:16380715
- Itga7: Itga7<tm1Umr>/Itga7<tm1Umr> PMID:9354797
- Phf13: Phf13<Gt(XB691)Byg>/Phf13<Gt(XB691)Byg> PMID:21852425
- Ubc: Ubc<tm1Rrk>/Ubc<tm1Rrk> PMID:17491588
- Dzip1: Dzip1<tm1.1Blnw>/Dzip1<tm1.1Blnw> PMID:23955340
- Eif3e: Eif3e<tm1Fshb>/Eif3e<tm1Fshb> PMID:30087825
